positive regulation of DNA-templated transcription, elongation
Homo sapiens, Gene Ontology annotations

Any process that activates or increases the frequency, rate or extent of transcription elongation, the extension of an RNA molecule after transcription initiation and promoter clearance by the addition of ribonucleotides catalyzed by a DNA-dependent RNA polymerase.

Identifier: GO:0032786
Synonyms: positive regulation of DNA-dependent transcription, elongation; positive regulation of transcription elongation, DNA-dependent
Parent terms: is a regulation of DNA-templated transcription elongation; is a positive regulation of DNA-templated transcription
Regulates: positively regulates DNA-templated transcription elongation
Child terms with annotated genes: positive regulation of transcription elongation by RNA polymerase II (55)
Aspect: biological process
Evidence codes: IBA biological aspect of ancestor; IDA direct assay; IEA electronic annotation; IMP mutant phenotype; ISS sequence or structural similarity; TAS traceable author statement

Genes annotated directly (14):
- KAT7 (lysine acetyltransferase 7): involved in, ISS; IEA
- AFF1 (ALF transcription elongation factor 1): involved in, IMP (part of DNA damage response) PMID:41062835
- SUPT16H (SPT16 homolog, facilitates chromatin remodeling subunit): involved in, TAS PMID:10421373
- SUPT5H (SPT5 homolog, DSIF elongation factor subunit): involved in, IDA PMID:9450929
- SUPT4H1 (SPT4 homolog, DSIF elongation factor subunit): involved in, IDA PMID:9450929
- CCNK (cyclin K): involved in, IBA
- ELL (elongation factor for RNA polymerase II): involved in, TAS PMID:8596958
- PARP1 (poly(ADP-ribose) polymerase 1): involved in, IDA PMID:27256882
- ERCC6 (ERCC excision repair 6, chromatin remodeling factor): involved in, IDA PMID:9326587
- CCNT2 (cyclin T2): involved in, IBA
- CCNT1 (cyclin T1): involved in, IBA
- HMGN1 (high mobility group nucleosome binding domain 1): involved in, TAS PMID:8047885
- SCAF8 (SR-related CTD associated factor 8): involved in, IDA PMID:31104839
- ELL3 (elongation factor for RNA polymerase II 3): involved in, IDA PMID:10882741

Further genes annotated to more specific terms (48):
- MED27 (mediator complex subunit 27)
- PWWP2A (PWWP domain containing 2A)
- MED15 (mediator complex subunit 15)
- MED21 (mediator complex subunit 21)
- MED17 (mediator complex subunit 17)
- PPP1R10 (protein phosphatase 1 regulatory subunit 10)
- MED18 (mediator complex subunit 18)
- MED23 (mediator complex subunit 23)
- MED10 (mediator complex subunit 10)
- MED8 (mediator complex subunit 8)
- MED24 (mediator complex subunit 24)
- MED31 (mediator complex subunit 31)
- MED26 (mediator complex subunit 26)
- MED19 (mediator complex subunit 19)
- GTF2F1 (general transcription factor IIF subunit 1)
- EAPP (E2F associated phosphoprotein)
- MED20 (mediator complex subunit 20)
- CDC73 (cell division cycle 73)
- CDK9 (cyclin dependent kinase 9)
- MED4 (mediator complex subunit 4)
- MED28 (mediator complex subunit 28)
- BRD4 (bromodomain containing 4)
- MED7 (mediator complex subunit 7)
- PWWP2B (PWWP domain containing 2B)
- MED1 (mediator complex subunit 1)
- ELL2 (elongation factor for RNA polymerase II 2)
- MED25 (mediator complex subunit 25)
- MAP2K1 (mitogen-activated protein kinase kinase 1)
- LDB1 (LIM domain binding 1)
- MED16 (mediator complex subunit 16)
- MED22 (mediator complex subunit 22)
- NCBP2 (nuclear cap binding protein subunit 2)
- MED6 (mediator complex subunit 6)
- MED29 (mediator complex subunit 29)
- CDK13 (cyclin dependent kinase 13)
- MED11 (mediator complex subunit 11)
- CTNNB1 (catenin beta 1)
- MED9 (mediator complex subunit 9)
- TOX4 (TOX high mobility group box family member 4)
- BTBD18 (BTB domain containing 18)
- PPP1CA (protein phosphatase 1 catalytic subunit alpha)
- MED30 (mediator complex subunit 30)
- MED14 (mediator complex subunit 14)
- NCBP1 (nuclear cap binding protein subunit 1)
- CDK12 (cyclin dependent kinase 12)
- ZMYND8 (zinc finger MYND-type containing 8)
- WDR82 (WD repeat domain 82)
- TCERG1 (transcription elongation regulator 1)
